microRNA set: GGCAAGA
Species: Mus musculus
Database: miEAA, miRBase Seed family mature

microRNAs (1):
mmu-miR-31-5p
